Organism: Bos taurus
Source: Gene Ontology annotations
Aspect: molecular function
Evidence codes: IBA biological aspect of ancestor; IEA electronic annotation

Genes annotated directly (4):
- FCGR2A: enables, IBA
- FCGR2B: enables, IBA
- FCGR3A: enables, IBA; IEA
- FCGR1A: enables, IEA

GO term: IgG receptor activity
Combining with an immunoglobulin of an IgG isotype via the Fc region, and transmitting the signal from one side of the membrane to the other to initiate a change in cell activity.
Identifier: GO:0019770
Parent terms: is a immunoglobulin receptor activity
